Organism: Homo sapiens
Source: Human Phenotype Ontology gene annotations

Genes with this phenotype in their diseases (4):
- ALX3 (ALX homeobox 3): Frontorhiny (ORPHA:391474, frequent)
- FRAS1 (Fraser extracellular matrix complex subunit 1): Fraser syndrome (ORPHA:2052, occasional); Fraser syndrome 1 (OMIM:219000)
- FREM2 (FRAS1 related extracellular matrix 2): Fraser syndrome (ORPHA:2052, occasional)
- GRIP1 (glutamate receptor interacting protein 1): Fraser syndrome (ORPHA:2052, occasional)

Phenotype: Midline nasal groove
An abnormal groove on the midline of the nose that may extend to the nasal tip.
Identifier: HP:0004112
Synonyms: Central nasal groove
Parent terms: is a Midline defect of the nose
